Organism: Homo sapiens
Source: Harmonizome dataset DisGeNET Gene-Phenotype Associations
Set type: phenotype
Association: gene-phenotype associations curated from genetic association studies
Measurement: genetic association by data aggregation from genome-wide association and other genetic association studies

Genes (11):
SMN2, CHKB, MYH7, SMN1, MAD2L1BP, DYSF, MYOT, DMD, NEFH, GCH1, KIF1B

Gene set: Proximal Weakness
Link: https://www.disgenet.org/browser/0/1/0/C0750403
